Organism: Homo sapiens
Source: DisGeNET, curated associations
Class: Neoplastic Process

Associated genes (4):
- NLRP7 (NLR family pyrin domain containing 7): score 0.56; CTD, ORPHANET; 2 papers
- KHDC3L (KH domain containing 3 like, subcortical maternal complex member): score 0.52; CTD, ORPHANET; 2 papers
- TOP6BL (TOP6B like initiator of meiotic double strand breaks): score 0.30; ORPHANET; 1 papers
- MEI1 (meiotic double-stranded break formation protein 1): score 0.30; ORPHANET; 1 papers

Disease: Complete hydatidiform mole
UMLS: C0678213
